PMC6964821-pbio.3000599.s007.xlsx-IR Exosome SASP-Unnamed 3 INSR
Homo sapiens, Enrichr library Rummagene kinases

Study: PMC6964821
Set type: gene sets mined from supplementary tables of open-access papers
Resource: https://rummagene.com/

Genes (1270):
TUBA3D, LDHB, KRT10, PDGFRB, CFL1, PDCD6, SMG8, LDHA, ERGIC1, CXADR, ALDH1A1, SIN3A, RPL35A, FASN, RPL7, GPX2, NOTCH3, IMPDH2, FNTA, PSMC3, FABP5, TMEM59, MIEF1, RPL23, ANXA5,
CHMP2A, SERPINB4, ATRN, HSPB1, ACO2, THUMPD1, NAGA, MYO1C, COTL1, ALDH5A1, A1BG, TUFM, RPL34, EPB41, RAB18, ICAM1, APOM, RPSA, VDAC2, PRPF8, AZGP1, S100A7P3, GNS, CCT2, CENPH,
SEC23A, HSPA8, PGM2, ARB2A, TMED7, ITGA5, NUP54, CANX, PRDX4, MRC2, LDHD, CDS2, ITGA3, GFM1, VPS45, NNMT, RPS16, DHRS7, CHMP4B, NSF, ACTN2, SLC44A1, ASNS, PPIB, RPL32,
MARK3, PRRC2C, HNRNPK, DPP4, RPSA2, TALDO1, PTK7, UPF1, KRT2, COL5A2, RAB2A, P3H1, SND1, RADIL, C4A, DDX54, SNRPD3, PFKP, NANS, ALDH18A1, TSC1, TFEC, GNL3, TCP1, SRM,
KRT77, CGN, CC2D1B, CNOT3, HIVEP2, LGALS3, TPD52, BCR, FGR, PZP, MACF1, DSTN, VCL, TBCA, KRT5, BST1, KRT33A, NPEPPS, AGRN, TUBA4A, IGSF8, MME, DNAJA3, GTF3C3, GNB1,
MFAP4, ANPEP, PSMD1, TNFRSF10B, FBLN1, SERPINB1, COL1A2, MCM3, ANXA7, PQBP1, SYMPK, HSP90AA1, RPL36, XPNPEP1, CBFB, TOLLIP, EXOC1, MMAA, EFEMP2, RNF40, ARHGAP1, LTF, TIMP1, MAP3K6, COL6A3,
ALCAM, APAF1, SPCS3, SCYL1, KATNAL2, VPS28, HTRA1, AKR1B10, ATF7IP, RPL12, NID2, MEP1A, MOS, FLG2, MYH9, HGH1, SPNS1, CPNE1, GPX3, LRP8, MAMDC2, LAMB1, GPC6, RCN1, IQGAP2,
RPL14, L1CAM, CAB39, RAP2B, DDX3X, TM9SF2, TPT1, POF1B, PSMB1, DPYSL2, RAB13, ACO1, SEC22B, ADAM10, FTL, TBR1, PHGDH, PSMC6, BLMH, MYL9, PPID, F3, VARS2, GNB2, CPSF1,
DDX39A, PRAF2, SYPL1, ELP4, STOM, S100A11, COL6A1, LASP1, CLIC4, RBM17, PLPBP, CHMP4BP1, LIG4, IDH1, ITGAV, NRAS, RHOA, GPI, PGK1, DDX21, COL6A2, SLC2A1, SMARCA5, SFPQ, RBMS2,
NUP98, MCAM, ACTA2, ROCK1, TBK1, SLC5A1, CBR3, AAK1, LRP1, KRT19, PSMC1, MCMBP, PFKFB2, MAT2A, LMNB2, UGGT1, CLTC, TUBB, PXDN, PSMB2, SLC16A3, OLA1, RPL7A, KRT13, VTI1B,
MYH14, MARCKS, COX7A2L, ITGB3, BMP1, KRT6B, SHB, TXNRD1, RPS18, PSMA4, ARHGEF17, CD276, SERPINE1, DLST, TXNL1, NAGK, ALDH1A2, GLUD1, CBARP, AHSA1, EIF2D, AOC3, EPB41L2, MYO6, SLC39A14,
ARL8B, UGDH, LDHAL6B, FKBP1C, OGDH, LAS1L, ATAD3A, PARK7, GOLIM4, CD81, PRMT1, VAPA, SHMT1, ACAA2, AGT, EDIL3, KIF5B, HIVEP1, P4HA1, PRKAR1A, STIP1, NONO, NUP205, RABGAP1L, DNPEP,
S100A10, CTPS2, BGN, SYF2, EGF, ACOT7, LRBA, KRT8, GLUD2, EIF3E, LAMB2, PWP2, KRT4, USP11, YWHAB, NBAS, KRT14, SFN, TMED7-TICAM2, VWA8, HSP90B2P, PLOD2, PSMB6, TELO2, ALB,
FGB, IGF2R, CAT, HSP90AA4P, PSAT1, IDE, APOO, MAOA, CA1, EPB41L3, SERPINF2, RUVBL2, RPA3, RPS9, PNO1, SEMG1, L3MBTL3, CDCP1, TAGLN2, VPS33A, PRDX6, KIF23, ADH5, RPS10, ACP2,
RPS13, SKA3, CTSB, RBPJ, GSTP1, NBEAL1, HLA-DRA, SCRN1, RAB5C, MGST2, DSG1, HDLBP, PRDX2, ZCCHC8, ARF1, GDI2, ACY1, SERPINE2, CPB2, GC, SNX3, PLOD1, RAC1, ABLIM1, SERPINB6,
XPO5, CAP1, PARP4, MDH2, RAB14, VPS35, PKM, FABP5P3, ISYNA1, ACOX1, SNX18, TUBB4B, PTCD3, ACTN1, SEC23IP, PTGIS, TBCE, ENO3, RAB7A, DIAPH2, CCT4, ATL3, RPS2, PGAM4, TSPAN4,
TOP2B, ACTR2, DNAJB1, RNF213, GUK1, CROCC, PSMD10, GJA1, USP5, KRT16, WNT5A, SLC12A4, AHCY, COL14A1, RALB, CD9, ITGA2B, S100A7A, SUPT5H, UBE3A, TOR1B, TXN, PSAP, F2, KPNB1,
RRAS2, CCT5, SLC39A10, ERAP1, ECE1, POLR2B, NEDD8, EPHA2, IQGAP1, VPS36, OSTF1, CLU, GRN, AK1, PSMD9, TNFRSF10D, SERPINH1, FKBP9, GCN1, RPL17, C1RL, NOP16, HMGB3, RABL3, TRIO,
FAM3C, RASA3, TXNDC17, TNC, DDX5, TAGLN, PDCD6IP, COPB2, RPS20, RPL3, FBN2, RPL13, CASP2, TXLNA, SEC31A, PSMA2, PBRM1, RPL21, VPS13D, HECTD1, SUGP2, RPS6, RPL30, MAP3K2, LAMA5,
ANXA3, CAD, PREP, RCN3, LGALS7, PSMB5, ANXA11, UBR4, DBN1, ARPC5, TRIP12, MYOF, OTUD7B, MYADM, IRS4, FGA, TAOK2, POLE3, KRT6C, ILK, CCT6B, GALNT2, LDHAL6A, MCCC2, COMT,
TOP2A, RPN1, EEF1G, PPP4R4, CAVIN1, ZMYM4, YKT6, CTNNA1, LTBP1, EIF4A1, PTGES2, NCAPG2, KRT9, TNFRSF10C, RAP1BL, DCN, RACK1, H1-5, TPI1, PCOLCE, CHORDC1, DBI, APCS, SRSF3, APEH,
CYB5R3, FGG, COL12A1, STIM2, PHF19, DUS2, PTX3, ELOA, TSPAN3, PGM1, DDB1, FLNB, PSMA6, ITGB5, PCYOX1, RBM22, IGFBP4, CTNNB1, CNDP1, VIM, ITM2C, FERMT3, NUCB1, PLOD3, MYDGF,
COLGALT1, S100A7, STARD9, EXOC2, EMILIN1, CNBP, SNX8, SERPINA7, GTPBP6, SUPT16H, CORO1B, TGM2, USP14, KIF13B, CYCS, RPS15A, MTPAP, SMU1, WIPF2, MTG1, SEC13, ITIH1, DCP1B, PDIA3, RPS5,
NME2P1, GET3, RPS8, THBS1, TTYH3, FGFR1OP2, CAPN1, NME1-NME2, IARS1, NPC1, ABCB6, ITGA6, TMEM106B, IGFBP5, CACNA2D1, MRPL4, ATP5F1B, RFC3, RDH14, MAP1B, NCSTN, COPA, UTRN, TPM1, QPRT,
PTGES3, CCT8, AP3D1, ACP6, ALDH16A1, KLF4, TFRC, PEPD, PAM16, KRT36, EHD1, RPL15, BCKDHA, EIF3I, CCT6A, STX7, RAB33B, GNAZ, RAB23, AHSG, ITIH3, OXR1, BASP1, LTA4H, LAMTOR5,
CNPY2, CA13, RAB8B, FHL2, NRP1, SLC25A3, GLIPR2, DDAH2, NUCKS1, PLSCR3, GSN, TRAP1, NUP85, STARD3NL, CDC42, HNRNPU, C1S, PPP1R12A, CEMIP, ENO1, SUGT1, AP1B1, CAMK2D, SCARB1, TRAPPC6B,
ALDH6A1, ABCG2, TPM3, SEMG2, RPL18A, COL4A1, GANAB, COL3A1, YWHAE, CD59, STOML3, HBD, MARCKSL1, DGAT1, PRDX3, ACLY, POSTN, RPL27A, CASP6, HSPA5, ANXA6, UTS2, SRXN1, GTPBP3, PGRMC2,
EEF1D, SRSF7, DPM1, AKR1B1, PSMC5, APOC3, DCLK1, LMNB1, SMARCA2, DAB2IP, RPS23, PNPT1, SDHAF4, CIZ1, CLUH, EIF4E, RAB1B, PSMB3, SPECC1L, EPHA4, ITGA1, XRCC6, SERPINA1, LMNA, CPNE3,
SRPRB, MAPK15, ARPC1B, WDR1, LGALS3BP, ATP6V0D1, CLTB, EHD3, CD46, EHD2, PSMB4, MYO1E, PRPF19, ATP5F1A, RPL10A, AKAP12, S100A9, CYFIP1, RTN4, TUBA3C, LOX, LAMC2, CD248, ESYT1, GPX1,
TPT1P8, IMP4, MKI67, PSMC2, PLD3, ARIH1, GLG1, RPS4X, GAPDH, YWHAZ, TMSB10, S100A6, B2M, MYH10, AHNAK2, RPL5, DDX20, ARHGAP33, AUP1, MGLL, LARP1, CAPZA1, GNA11, PDLIM7, MRPL53,
PRKRA, EEF2, CAPZB, ATXN2L, VWF, HRNR, PSME3, TXNDC5, CALU, HBA1, TSPAN9, HINT1, RPS3A, WDR62, HSD17B4, LEMD2, HSP90B1, LAMTOR1, TPM4, RAB1A, ATP6V1A, FKBP1A, ARL6IP5, YWHAQ, VAV3,
XPO1, RPL27, TMED10, NME2, LOXL2, GNA13, LMAN1, CPSF2, GSTO1, ANXA1, LMAN2, LCMT2, HS2ST1, TKT, IGFBP7, RAB21, KRT73, ACTC1, CDIPT, CAPNS1, YWHAH, ARF4, CKAP4, FSTL1, PRKCSH,
NUCLEOLIN, RPS27A, DHX15, B4GALT1, KSR1, SLC4A4, GCC1, SMAD4, RALA, CASP14, POR, UPF2, EIF4A2, FN1, ITGB4, PLS3, KRT17, PLXNB2, DOCK10, APOA1, CSPG4, TF, ANXA2, PGD, PCBP1,
RPL38, COQ6, RPLP2, ATIC, UACA, IGFBP3, SWAP70, GNAI3, PRDX1, S100A14, HSP90AB1, P4HB, TPD52L2, ZFAND6, MIF, FLNA, SLC3A2, PFKL, VPS11, NPM1, MBL2, LGALS7B, CAND1, AP2A1, FLOT1,
ALDOC, NUTF2, RUVBL1, IMPA1, UGP2, SLC7A5, KIAA1671, GNAQ, ARPC1A, SLC44A2, LCP1, CLINT1, LUM, CMSS1, QSOX1, GLO1, PRPS2, SNAP23, SLC1A5, TYMS, CD99, YBX1, PPIL4, MAP2K1, RASAL2,
PKP3, MMP14, CLTA, RPL18, TRRAP, SRI, FLOT2, SERPINC1, HEXB, EZR, LAMA4, PKP1, DARS1, TUBB3, NUDT19, COPB1, HSPA4, ALDOB, SERPINB3, TIMP2, THY1, ATAD3C, ATP2B4, PSMA3, LAMA1,
KIF21B, SPTAN1, LAMC1, ACTBL2, ERP29, SNTB2, PARP10, ZNF385A, RPL6, PRC1, TCAF1, ANP32B, SAE1, PAFAH1B1, QPCT, HMGB1, RP2, APOE, KRT80, COL5A1, ALDOA, PSMB8, SDC4, DNMT1, GALE,
URB1, MDH1, CASP12, MRPL58, RAB8A, REXO4, GSTK1, CD109, VTA1, ARPC3, CPQ, MOXD1, S100A8, VDAC1, UBE2R2, ADAMDEC1, CD44, CSE1L, XPNPEP3, POLD1, TENT4B, GNG12, CTNND1, TGFB1I1, TPR,
YWHAG, UBA1, COG1, ACACA, CTSD, HNRNPD, HNMT, AKR1A1, C4B, PLBD2, ERP44, TLN2, TUBB4A, CFL2, DYNC1H1, DECR1, HIBCH, RRAS, LCAT, URM1, HMGA1, COL18A1, MVP, GYG1, ARHGEF2,
RAN, MED14, VTN, PRMT5, APMAP, GNAS, MFGE8, ITGB1, PRKCI, MPZL1, ARPC2, HEXA, ANXA2P2, RPL9, CALR, PVR, PTMS, SCARB2, HSPE1, DOCK2, SNRPD1, CRYZ, JMY, RAB10, RETSAT,
SRRT, RHOG, APEX1, PYGB, KRT1, USP15, GOT2, C7, SDCBP, GPCPD1, TCIRG1, SNW1, ADD3, PDIA6, VAMP7, CBR1, FSCN1, SOD2, DIP2B, RPS24, SPTBN1, CTHRC1, HNRNPF, DPP7, C3,
HPD, AHNAK, ITIH2, PMPCA, CNDP2, ARG1, PSMD7, BSG, DSP, SURF4, SH3BGRL3, EIF2S1, RPL4, DPYSL3, NID1, LGALS1, HK1, ACTR3, NIBAN1, UBE3C, PC, ARL8A, KRT82, TUBB6, LAMP2,
PFN1, DDX46, CS, SMC3, ATP1B3, NUCB2, ATP1A1, SIPA1L3, EXOC3L4, CCT3, ARPC4, RPL22, AP2B1, CD47, NEFL, TRIM29, UTP25, PTTG1IP, ELAC2, ACTN4, CPM, LAP3, VAT1, ITGA2, CDC16,
PSMD11, THG1L, PLCB3, CRIP1, CAPN2, NT5E, EIF3D, RNH1, ECM1, KRT75, TNFRSF10A, FLNC, MTR, MYO9B, SRP68, NHERF2, TUBGCP3, AKR1B15, PSMD2, PSMA1, COASY, MEAK7, SRPRA, NIBAN2, CARS2,
PSMA5, TLN1, RPL24, RPS14, RRS1, BCL2L13, CLEC11A, SETD2, TGFBI, KRT78, RPL11, KRT20, BCAT1, ADAM9, SHMT2, MED11, ACADVL, MSN, CALM1, FKBP10, NUDT2, RPS11, SERPING1, ANKFY1, ENG,
SLC27A3, COL1A1, PLIN2, ITSN2, UCHL1, GMPS, HBA2, CDH17, RPLP1, ANXA4, HSPG2, PSMD3, IBA57, ATAD3B, ARFGEF2, RAB15, TMSB4X, IST1, PSMD13, FHIP2A, APOB, CD63, SQOR, VCP, SNRPF,
CKAP5, KPRP, CDC5L, GDI1, RELCH, GFPT1, SNRPC, TUBA1A, PRP4K, CCT7, FERMT2, JUP, SPARC, WDHD1, PLEC, VARS1, ARHGDIA, ALDH7A1, API5, PSMD12, CDH13, ZPR1, AP2S1, PAFAH1B2, F5,
GPC1, SPPL2A, PGAM1, LTBP4, CCPG1, SERPINF1, NECTIN2, SOD1, CALML5, RFTN1, S100A13, TMED9, KRT6A, CD151, LAMP1, PRCP, CFAP36, RPL29, GRHPR, TUBB1, TPBG, KRT72, CSNK2B, PPIA, RHOC,
RABGAP1, TM9SF3, P4HA2, FARP1, HERC2, GNAI2, GNAI1, CTSC, CRABP1, PSMC4, IMMT, MYL6, HSPA2, TPP1, HSP90AB3P, PSMB7, CORO1C, SH3BGRL, SF3B3, MLYCD, YAP1, FBN1, RAB35, CRYAB, FAM50A,
RAP1B, RPS3, FOXJ3, RARS1, MMP2, RTRAF, ATP6V1B2, FBLN5, GTF2I, CCDC88B, C5, VASN, RIC8B, A2M, COQ8A, PADI1, DOCK7, ATP5PD, C4B_2, COL15A1, NCKAP1, HBB, TSG101, CLIC1, BANF1,
EGFR, PDIA4, EPRS1, SERBP1, PSMA7, C1R, DSC1, HADHB, VCAN, NF1, RPS25, PITRM1, COL4A2, VIL1, RAB1C, FAP, SERPINB12, XRCC5, SLC38A2, RAB24
